Relations of Homo sapiens PSMB10 in MSigDB transcription factor motif sets, through Pathway Commons

PSMB10 has its expression controlled by IRF1.